phosphatidylinositol metabolic process (GO:0046488)
Rattus norvegicus, miEAA, GO Annotations indirect mature

microRNAs (1):
- rno-miR-34a-3p
